ZNF532 (zinc finger protein 532)
Homo sapiens, ChEA3 tissue library, osteoblast

Content: genes co-expressed with the factor in samples of this tissue

Co-expressed genes (299):
PRDM2, SLC12A6, JAG1, DLG3, ZNF469, MSRB3, SLC1A4, ZFP69, SEC24D, FERMT2, LPCAT4, NOTCH3, KDM1B, AKT3, FAM120A, USP47, ENAH, SDC2, DIP2C, SPARC, ZNF827, MTMR9, C5orf24, HSPA8P4, ARSJ,
ANKRD11, NPTN, TFCP2, ACTA2, TES, ARHGAP42, GRB10, CHSY3, ADAMTS2, TMEM43, DACT1, TRAM1L1, TMTC2, GOLIM4, RNF216, RAB23, STK32B, MMP16, ATXN1L, KLHL42, ID4, SOX6, ZMYND11, PXDN, ROCK1,
RRBP1, CUX1, SMURF1, SH3PXD2B, ZFP69B, DSP, NCOR1, MTMR2, YAP1, HIPK1, ENTPD5, PDLIM5, AMMECR1, COL5A2, PRR5L, CDC42BPB, RC3H2, TLN1, HIVEP1, NLRX1, KLHL20, LAMC1, JRKL, UTP14C, ATXN1,
TET3, KIF1B, MORC2, ABLIM1, CHST3, STK39, KCTD15, CAMKK2, WDR41, MTCL2, STX2, ARCN1, CRYAB, PRKAB2, NDEL1, ANO6, BCL9, CTNND1, CCSER2, ZNF146, AMMECR1L, PRPS1P2, MEX3B, SPECC1L, ARHGEF2,
HEY2, ZNF25, FKBP14, BICD2, SHOC2, DICER1, KLF6, ACTR2, BMP1, SERPINH1, PDE3A, SLC37A3, DPY19L3, SEPTIN5, RHBDD1, MTF1, INHBA, TPM4, ARID1A, SSH1, EPRS1, CREB3L1, HSPG2, EPS8, SGCD,
PABIR1, FITM2, SMC6, PDPK1, MTDH, SLAIN2, ENPEP, SACS, COG5, TAGLN, PCSK7, SGPL1, PLS3, ZNF30, VCAN, ZNF41, TRAF5, TRAK1, ATL1, ATP10A, DIXDC1, ELMO2, YWHAH, FHIP2A, NTN4,
SEC24B, WNK3, ARSB, UGDH, TMEM268, SCYL2, PLCB1, ZNF275, CD276, PIGM, ALKBH8, PKP1, PARVA, CGREF1, DLX5, VCL, TASOR2, TMEM181, MAP4K5, ACTN1, SPEN, WDR47, LRRC8A, NID2, HSPB2,
SEC63, ANKRD50, ARHGEF10, CALM1, ACVR1, SLC38A1, DAAM2, SNAI2, PRKACB, PTPN21, RAD50, HAPLN3, PCYT1A, IREB2, RP11-693N9.2, ZNF507, MAPK1, ATP2B4, CEP104, NAP1L3, TMEM117, SEPTIN11, LRRC4C, OTUD7A, WIZ,
EN1, RAB6A, THSD4, CYP27C1, UBP1, ADGRL3, ARPC5, PPP1R12A, KMT5B, SBDS, FAM220A, PCGF3, REM1, DYRK2, ARHGEF7, PYROXD1, TNPO3, KLHDC10, BACE1, LIMD1, PRMT2IP, PLEKHA8, DSTN, FLNA, AADAT,
UBQLN2, XYLT1, PLOD3, ASNS, AKAP1, ANKH, ZBTB21, C17orf107, CCNYL1, WSB2, SLMAP, PLBD1, JADE3, CBL, KIF5B, DAGLA, ENOX2, FAM106C, WDFY1, ATF7, ALDH1L2, LUZP1, NEMF, ZNF155, TRIB2,
PJA1, SYNJ1, DLGAP4, GARS1, FOXC2, MAP1B, BEND3P3, HHIP, TEX22, COL1A1, MYOF, LASP1, SORT1, PRRC2C, GPAT4, ADAM22, PAFAH1B1, C3orf70, ATRN, EMILIN2, IVNS1ABP, BTBD7, SLC7A6, ROCK2, GSPT2,
SASH1, GUF1, IL17RB, CAMSAP2, FN1, MFAP3, NFYA, TMEM92, RIT1, HEMK2, OSBPL6, ANKRD52, KMT5A, DDAH1, CDR1, ZNF454, JAK2, FZD7, HYOU1, SUN2, PPIC, ARL8A, MCM3AP, ARMCX2
